# AtHB23 binding targets (part 3 of 3)

Organism: Arabidopsis thaliana
Source: Plant Cistrome DAP-seq (O'Malley et al. 2016)
Assay: DAP-seq on PCR-amplified, unmethylated leaf genomic DNA
Peaks: 21976
Target rule: peak summit from 1,000 bp upstream to 200 bp downstream of the gene start

Genes with a peak near their start, continued:
AT1G79870, PRL1, BRL3, AT1G56300, AT5G38290, AT3G45460, AT4G12000, AT5G37900, AT1G31540, ZF1, GI, AT1G73570, AT5G44060, AT1G02290, AT1G73480, bZIP58, AT5G39430, AT3G24780, AT4G19010, TAR1, XK-2, HB18, AT1G63060, AT4G02300, SBT4.12,
AT2G38090, AT1G62840, BGAL3, AT1G63210, AT2G41705, AT4G32750, OEP80, SBE2.1, AT5G62350, AT1G14040, PIRL4, AT2G14290, AT4G00985, AT5G15680, SBP1, AT3G57380, AT1G21140, PAT1, AT1G22190, AT5G01230, ATCSLB05, AT5G37000, AT2G37130, YY1, AT1G03010,
SNF7.2, AT5G19350, G6PD6, AT4G16444, BNQ3, AT5G47900, AT5G23400, AT4G28240, PP2-A3, AT4G02860, NPG1, HDH, AT5G23920, KNAT2, AT4G11930, AT3G47920, VIT1, AT1G17630, Hop2, FLC, AT5G41590, AT4G37020, AT4G15620, SUS4, BG5,
AT4G02840, ARLA1C, AT1G75420, AT4G04580, PTB2, AT2G02730, AT1G66690, AT3G06620, AT5G18420, AT1G72010, AT5G51930, AT3G30778, AT2G40120, AT4G15390, IBR5, AT4G33720, AT3G06200, AT2G32600, SOM, AT1G30670, AT5G63260, AT2G04495, SCD1, BPM4, AT5G27830,
AT3G15530, AT4G19910, AT3G60770, AT1G66852, TPS5, AT4G13050, LTP3, AT3G20460, AT4G34975, AT2G18680, VLN4, NAC038, AT1G51250, AT3G27831, SBT5.4, APS1, AT4G30450, AT1G29240, AT1G56145, AT5G56220, AMR1, PGAZAT, SK3, AT4G09462, AT5G02540,
AT5G42350, AT1G30710, AT1G09794, AT5G09463, AT3G27180, AT2G22821, AT2G41670, AT2G15340, AT2G25510, AT1G80831, AT5G20120, VTC2, EMB3123, POLGAMMA2, AT4G08869, AT4G30662, AT1G56610, GATA1, AT1G50740, OCT5, AT1G74088, LBD10, NHX3, AT4G26375, AT5G04500,
CLPP6, AT1G50575, AT4G23895, AT1G32030, AT5G63990, AT5G37980, AT3G13335, AT5G44730, AT5G42910, CYP79B3, MBF1B, AT3G10610, DGR2, AT2G30670, AT1G66430, AT5G04347, AT4G15790, PIE1, UMAMIT21, SKP2B, AT5G28560, CCP2, AT3G20640, GS2, AT3G57450,
AT1G11640, ASG8, AT4G31805, CYCA3;3, AT3G18952, ARA1, AT3G27570, AT1G36310, AT3G27110, AT2G39360, UMAMIT29, AT3G05975, MES17, emb2734, AT4G19480, AT3G15200, CYP94D1, QRT2, AT3G07400, AT1G03100, AT5G39230, AT5G44250, LUL3, BIN2, AT4G03811,
AT4G15040, AT4G27930, AT3G15115, AT1G32090, AT5G45475, AT1G68070, TRFL9, AT1G30280, AT5G23930, TBL19, AT2G05812, AT1G73430, AT3G04181, AT4G18870, AT1G33020, AT5G54360, BR6OX1, AT2G35070, VPS60.2, AT2G31425, LSH4, ALDH10A8, VAR1, AT5G44705, AT4G08875,
AT5G26090, AT5G03995, MAP18, AT5G13140, AT5G41765, PLDBETA2, AT3G58193, AT3G47490, AT3G11880, RABA2b, BZIP27, ASL1, AT1G71870, AT1G60460, RWA2, RXF12, AT1G09370, AT1G60400, AT4G18596, AT1G67130, AT4G00880, AT4G23680, AT1G34570, NCED6, AT3G44935,
BAC2, TAS3b, DNF, WRKY64, AT1G26771, AT1G77655, SCRL8, AT5G40590, AT2G38365, AT1G27710, CNGC12, FRB1, AT4G15053, AT2G34890, ARI2, CID10, AT3G42630, GAI, ACS5, AT3G21360, AT5G25860, AT4G16560, AT3G60800, AT3G04010, AT5G38960,
AT1G67190, INT4, BRL1, AT4G18440, ERF5, ATRER1A, AT2G44760, AT2G14690, AT3G27150, AT1G77525, AT1G07705, ROPGEF13, AT3G61500, AT4G34930, ABCB12, AT1G74320, RBL4, AT5G37480, AT3G42770, NRPB4, AT1G68552, AT5G17847, MPPalpha, FOLB3, CSLC6,
AT2G20597, AT1G27700, CSLD3, NAM, AT5G56670, XT2, AT2G38180, AT5G07710, J2, MYB26, AT4G30240, APRR6, AT4G39745, AT5G39890, AT1G55205, AT5G64480, RBL, ABF1, AT4G03728, AT5G51250, AT1G76480, AT1G21550, AT5G23650, BGLU45, ERF38,
CPK27, AT1G25260, CYP76C7, AT1G77790, CRC, CYP82C3, BIP3, AT3G05170, NADP-ME2, AT3G13650, AT1G66220, MSBP1, AGL92, AT1G30080, AT5G38310, BON1, mtACP3, AAPT2, AGP14, AT1G33440, ABI4, TOPP3, ML3, SYP21, ACS8,
CIP7, AT1G50720, BRL2, AT1G32740, AT1G36050, ACR1, AT5G46080, AT2G30460, AT1G21070, HVA22C, UMAMIT38, GID1C, ZDS, AT3G19910, BGLU43, AT2G03500, AT2G17650, AT1G24300, UBP19, AT3G13686, TBL25, AT5G58830, AT5G52750, AT5G48960, AT5G44569,
AT1G54280, XPO1A, AT5G64730, AT3G20490, AT3G25290, VEL3, AT5G65040, AT1G09580, AT5G55507, MAP70-5, AT2G17010, AT4G00300, AT5G57400, PAP11, AT5G03850, CRP4, SBH1, AT2G04115, AT5G46550, BR6OX2, AT5G41970, SK2, AT3G17400, AT5G28470, AT4G13990,
AT2G45590, EGL3, 4CL8, AT1G59675, AT1G68670, PTR5, AT4G03200, PEN1, PSBR, CUL4, AT4G13030, AT1G15860, BCA6, AT4G19940, AT5G41401, AT2G27140, U1-70K, AT3G05770, AT2G25770, AT3G28570, AT5G38212, UVR3, AT3G20362, STY2, AT1G02965,
PP2-A15, LAG13, AT1G70570, LCR67, AT1G45332, AT4G18950, NUDX25, BGLU3, FMA, AT1G54680, AT5G62280, AT4G38650, GRH1, AT1G18700, AT1G52050, AT3G60660, AT2G19360, DREB1A, AT5G53420, SRS7, AT4G15955, RGXT1, AT5G54660, AT5G44390, PLS,
AT1G64450, AT5G28465, IAA16, BPM2, GSTU3, AT5G15060, AT3G09510, AT3G15900, AT4G32378, AT1G59885, TBL3, PIRL1, AT5G42720, AT2G15240, AT3G59800, AT1G76520, AT3G18600, SCPL11, AT5G67340, AT2G09388, AT4G09630, AT2G30190, AT5G41290, AT2G05760, AVP1,
Hsp89.1, AT5G45470, NIT3, AT1G50290, AT5G56400, RNS1, CYP76C1, ABIL1, MYB94, AT1G23340, AT2G45290, AT5G40450, GAE6, AT4G14104, GDI2, AT5G49530, RUG3, AT4G20000, BSMT1, UMAMIT6, AT1G23980, AT2G46890, AGP22, AT3G24517, AT1G29010,
AT1G05290, AT2G20110, AT1G26240, AT1G68420, AT1G63190, WPP3, AT4G13575, AT5G37950, AT1G16905, AT1G52750, AUL1, AT5G65575, AT3G28610, BGLU32, AGP4, AT1G77610, AT5G05060, HSD3, SUS6, AT5G24260, AT3G01450, AT3G48490, HDG3, AT1G42440, LBD32,
AT1G53420, F8H, UBA1, EDE1, AT1G11740, VSR2, EMB2765, AT2G04500, AT2G21110, delta-ADR, AT2G43610, AT2G32905, SSI2, SCRL13, AT1G61660, AT3G03852, AT3G18362, PAO4, AT5G02950, AT5G42460, PER64, CMT2, AT1G73210, AT1G04490, AT2G43240,
AT1G55615, DTX1, AT2G34340, AT1G76190, ARAC5, AT2G36210, AT3G19100, AT1G52325, FU, AT1G08170, TLP1, TRN1, AT3G50590, AT5G62110, bHLH39, AT3G18460, ADT5, AT3G19070, CKX4, AT3G26860, MYB33, SDH2-3, AT2G25420, AT3G55550, AT5G52930,
RPL21C, MPK9, AT1G32337, AT4G15750, AGO10, AT2G28490, AT4G08400, AT5G48900, MIR396a, AT5G12236, nPAP, AT5G42430, AT1G76250, AT2G39851, AT3G19430, AXL, AT2G21190, ACS7, COV1, NAC016, HB16, AT3G42970, UXS1, UMAMIT30, IRE1A,
AT1G33100, AT3G19440, BGAL8, AT4G22580, AT1G15002, AGL61, AT1G68180, WRKY46, XTH18, AT3G20590, SNX1, AT4G29600, AT3G62950, AT5G48655, RGA1, AT5G16740, AT5G67245, AT5G62510, AT1G55690, ATERDJ2A, AT3G23930, AT2G14270, AT2G23755, AT2G16050, AT3G62630,
AT3G21810, BAS1, KEA4, AT4G33800, PPC4, AT4G16195, AT3G07910, AT5G53900, MEE56, AT2G47280, AT1G77810, AT1G44940, RLP34, AT5G54130, AT5G11412, AT1G14770, AT4G07390, AT5G18500, AT1G47740, SOT7, AT2G17990, AT5G10960, AT3G21620, PUP4, AT4G18060,
GRF11, GA2OX8, AT3G06770, AT1G44835, AT2G35280, MENG, AT5G54220, ESB1, AT1G51160, AT1G67875, AT4G26210, SCN1, AT3G07660, CYP714A1, AT5G06490, AT1G23149, AT4G19530, AT4G21580, AT3G61300, AT5G07960, AT3G26380, AT1G75620, AT2G45820, TPS9, AT5G65530,
AT1G68080, AT1G13350, CIP4.1, AT1G60360, LEW3, AT4G07675, AT5G60090, AT3G63390, BGLU16, AT5G32440, AT5G37070, ABCG9, FIO1, RLP51, TOPP1, AT1G13990, AT3G27250, LCR34, AT3G29140, CRR28, AT4G40050, ABCI21, RAD51, AT2G18150, ROPGEF5,
AT2G17845, TLP10, AT5G15120, NAC012, AT1G28700, AT1G05090, AT3G42180, AT5G01870, MAKR1, AT3G10300, AT5G43450, TGA1, AT1G22065, AT2G39960, AT3G16880, AT4G14290, AT2G21850, RBOHA, AT3G25150, AT1G11380, AT1G03070, AT5G22560, AT5G66670, Erv1, AT1G06450,
EPC1, AT1G22767, KT2/3, AUG3, AT4G32100, AT5G44940, AT3G11405, AT3G59350, AT1G50970, AT5G62627, AT2G15580, PSK6, MLO3, AT5G02480, NDT1, AT4G32375, KCS20, AT5G65820, NAC001, AT2G41233, AT5G24050, AT2G25270, PGL34, NAC13, RSR4,
AT2G22955, AT5G41490, AT1G77940, FT, AT3G25590, AT2G30230, AT5G60142, AT1G14686, AT1G51320, AT5G23640, AT5G09755, AT1G64470, AT1G19160, PMSR3, EBS, ACI1, CSTF77, PRAF1, AT2G24360, ABCB6, AT4G16460, AT5G39370, AT5G57123, AT2G16575, AT1G59970,
LUP1, AAP5, GLUR2, AT1G54775, PAG1, ACX5, ECT10, AT5G64816, ckl8, BBX19, CDT1A, AT1G60080, HAG1, PEL1, AT5G17540, AT3G11950, AT1G21920, ALS3, AT5G38030, AT5G52490, AT1G45100, AT1G19530, ENODL9, AT3G53950, APL2,
AT5G42840, AT5G51560, AT5G17850, AT5G25970, AT1G20240, SUS5, LSH5, AT4G37432, AT5G15270, AT5G07230, AT3G50580, LAS, IMPA-1, AT5G18407, PUB19, AT3G04170, AT3G55230, RALFL20, AT1G28240, AT5G17200, AT4G27740, AT4G12190, UBP9, MYB108, TIFY8,
AT4G31640, ABCB23, CASP, PUB25, AT1G75400, ENT6, MTK, RWP1, STY8, ATM1, NIT2, AT5G65170, AT2G27410, AT5G65609, AT2G20619, ARP7, HTA7, GH9B10, AT3G53402, AT3G10200, AT3G24614, CYP71B30P, MYB68, AT1G75550, AT5G53770,
SAG21, AT2G44220, IAA10, AT5G08440, AT2G47480, LYK3, AT3G46570, AT5G24830, GATA14, AT3G45690, AT3G10912, RR2, TOC64-V, RTL1, LON2, SEH, AT5G20700, CSLD4, AT2G04031, AT1G61670, AT5G65880, AT3G20180, AT2G04795, GulLO2, EDS16,
AT1G64140, AT2G30115, AT3G26820, AT2G41060, ZFP4, AT2G36860, CAT6, AT3G62988, PATL2, AT1G57780, AT5G60250, AT4G06676, AT4G03740, AT1G58390, AT3G03510, AGD8, MIR395c, MYB36, AT5G23240, QRT3, ATERDJ3B, ASP4, PSB28, AT1G59960, SWEET11,
AT1G23100, AT1G36730, AGP1, AT5G47160, IRX1, Cand8, AT4G00350, AT5G51030, AT5G48470, AT5G60470, CYP724A1, AT1G11630, SPR1, AT3G62110, AT4G39720, AT4G23840, AT1G55460, emb1507, AT1G03540, BCB, AT2G26440, AT1G67890, AT3G20150, NMD3, PMT5,
AT1G20070, IWS2, AT3G62990, AT5G43540, BRU6, AT3G45110, GH9B13, PDK, PDLP7, U12, AT3G22845, FRI, CYP710A1, AT5G23212, AGL93, GGPS2, HA9, MIR172b, TRM21, AT1G27120, AT5G37890, AT2G46375, AT1G66900, AT2G35880, RABB1a,
AT1G23200, AT3G04050, AT3G43660, AT4G18150, ATG18H, AT3G52550, AT1G19600, AT4G02750, AT4G32285, AT2G39560, AT4G23780, AT5G54870, TUA1, UBC31, VGDH2, DRB3, AT2G23020, CYP79A3P, AT4G30490, AT4G30400, AT1G50410, AT1G17345, AT4G11560, AT1G22630, LBA1,
AT4G34920, AT4G05030, ARF4, AT5G22020, AT5G44840, MIR403, AT1G08180, bZIP44, AT3G22240, AT5G61400, AT1G27030, AT1G11110, CYCA2;3, ARI16, PLP5, UNE1, SVL2, AT1G69828, AT2G32730, MYB58, AT5G06800, AT5G28610, PREP2, AT5G27220, REN1,
AT5G09760, AT5G66817, AT4G20880, HKL3, TRI, FMO GS-OX4, AT2G38250, DCP2, TGA4, AT5G17360, AT2G27700, GTL1, AT1G72420, VSR7, CSY3, RPL12-A, AT1G03660, AT3G59240, SRO1, AT1G69818, AT4G30350, AT1G43040, AT5G10800, CRL, AT1G54770,
AT4G02550, AT5G54540, DFC, AT1G03890, ECA2, AT5G56260, TPS10, BETA-VPE, AT2G01800, XYP2, AGC2-1, AT3G25577, SPL11, AT2G30700, AT4G10810, AT1G07920, AT2G04540, AT2G30615, AT3G30390, AT1G68250, AT5G25280, ARF8, AT5G02025, SRS5, AT5G05830,
AT1G51210, AT1G63520, AT3G02880, AT1G08580, AT1G11560, AT3G23090, CYCA3;4, UMAMIT13, ATL9, AT2G42080, PRA8, SPA1, AT3G16432, AT4G18540, AGP21, SKU5, UCL1, AT1G44180, NPL41, AT3G30200, AT1G31790, PLPB, CRF11, STP2, RTFL14,
AT4G12545, AT5G53830, AT5G46170, AT5G25600, MYB39, GRP5, UGE3, AT5G55430, AT3G60810, AT2G43250, eIF6A, AT5G51340, AT5G64320, AT2G32280, AT2G24735, J11, AT5G47890, AT1G71320, AT3G16850, AT4G32620, AT4G26390, AT4G34380, AT5G67430, UGT76C2, OPT8,
AT5G63270, DUF5, AT3G05860, ADT4, ZFHD1, AT1G64380, AT3G48208, AT2G36792, PIP2B, LACS2, AT3G19370, AT3G27025, AT1G75060, AT3G11310, AT5G10290, AT1G56380, AT1G26680, AT3G58000, MYB98, AKINBETA1, GRF9, AT4G21630, AT5G10420, CAF1b, PDIL1-2,
AT4G15610, AT5G59350, AT1G47655, AT5G12420, FBS4, APO4, AT1G01570, AT5G38020, AT1G49900, SWEET7, AT1G61688, AT5G63195, HEXO2, AT3G22700, AT4G33910, AT2G22060, AT3G43220, PIP5K9, AT5G50100, CYCJ18, AT4G33040, GolS2, AT2G28810, AT1G27200, ARF11,
CESA6, AT4G24973, AT4G03723, AT3G46470, NF-YA9, PDAT, AT2G28080, SUT2, AT1G58280, AT3G28780, EMB1025, EMB1895, AT4G11570, SnRK1.3, AT5G37360, AT4G13730, AT4G22214, HPR3, AT5G40348, AT1G59690, AT5G35680, TPP2, AGL53, EMB1674, AT3G44713,
LEC2, AT3G53470, AT5G55750, AT2G21235, GH9A1, EXO70H5, AT2G28725, AT1G32250, HON4, APG7, AT3G29680, AT4G10910, AT1G49740, AT2G44140, AT4G27890, AT4G25790, AT1G29880, UGT74E2, AT1G06640, AT1G11370, AT5G36200, AT4G17590, AT1G48280, EML2, AT5G52770,
AT1G14210, AT4G26650, SPX4, ICDH, CHR40, AT4G23370, AT2G11270, AT5G10410, ATN1, AT1G23500, DCP5-L, AT3G04180, AT4G15160, BPA1, AT3G12730, NGA3, MYB57, MPK17, AT4G19112, AT1G75280, AT1G26790, AT5G20870, GAE1, HTH, A/N-InvD,
AT1G13609, AT3G32050, AT1G27040, AT2G18420, CLASP, UGT84A4, CDC20.3, AT1G72880, AT5G65166, AT5G15010, AT2G17680, AT5G54375, AT1G78520, 4CL1, LIG6, AT5G17190, CIL, AT1G35400, AT3G58560, AT4G36032, MPK20, AT5G46960, AT3G03240, BGLU18, FBA8,
AT3G11830, AT5G56020, AT4G02340, GALS3, MYB87, AT4G10700, AT5G41614, AT1G51090, AT2G02630, AT5G65925, AT5G52480, AT1G70030, AT5G59790, LIL3:1, AT2G43140, AT1G66310, AT5G03920, AT4G34588, HVA22F, AT1G63960, AT1G05540, IRX15, BEH3, BTS, AT3G16940,
AT4G13840, AT1G75770, AT5G60964, AT1G08220, AT4G00750, AVA-P4, UGT71B1, MDO1, FAF1, TT16, GLR5, AT5G42770, EMB1467, CHIL, AT2G23780, ROPGEF12, SKD1, AT5G61330, PPR596, AT1G36960, ASP5, AT3G28440, AT5G35180, AT3G14920, AT5G48595,
CYP97B3, AT1G14230, AT3G24020, AT4G01925, AT3G22910, AT5G10200, AGL91, ATCS, ARR11, LGT9, NIP4;2, RGXT3, AT1G05280, AT5G62890, AT5G12323, AT5G49470, AT4G10520, GSH2, AT1G67060, AT5G50130, AT1G15490, AT2G26920, AT4G13230, LUL1, AT5G47020,
AT5G38620, AT1G53080, AT5G62370, AT2G42480, AT2G03505, AT5G54370, AT2G17442, AT3G09950, AT3G16120, AT2G01460, NUB, MAC3B, AXR3, AT4G22160, AT3G24070, AT1G03020, AT1G23000, CIPK4, AT3G19320, AT2G47440, ABCA7, AT1G68780, AT1G48100, AT1G34770, AT1G21380,
XTH16, AT3G03100, RPT2, EML4, PUB15, BGLU31, AT2G19220, AT1G29290, RPA70C, AT4G17612, AT1G53541, AT2G16250, AT3G17920, AT2G18840, LCR26, NAGS2, AT2G43371, AT3G27240, AT1G78150, CYP718, RPE, AT5G04840, AT4G40011, AT5G43455, sks16,
AT3G27590, AT5G61240, NET3A, AT5G37030, AT3G03880, MYB24, DTA2, HSP101, AT5G26692, AT5G48560, AT1G67880, AT4G05553, AT1G20967, AT3G43890, AT3G22057, AT5G24870, FQR1, AT1G31240, AT1G34844, AT4G04200, ROPGEF4, PP2CG1, AT2G25640, AT2G17590, AT1G14550,
AT4G27270, IOS1, AT4G05630, UGT88A1, AT4G05160, RGP2, PHS1, AT5G41800, AGG3, DAR7, ATCSA-1, AT4G36550, AT3G17560, TRFL1, AT1G20735, JAZ6, NQR, AT2G02690, AT3G13040, AT1G03230, PIRL9, MKK5, NIP3;1, AT4G08691, AT4G04320,
AT3G57200, AT1G22403, PAP12, AT2G43260, AT3G04900, AT3G57210, AT4G01595, AT1G65342, AT2G04800, RL6, AT5G54531, AT5G60310, AT3G25855, ROPGEF11, AT3G44430, MAP1B, AT1G73860, AT4G15700, NUC, CKS, AT5G43175, AT1G56270, AT3G57890, UBC8, SDE3,
APR3, AT5G44680, PDK1, AT3G45540, SRP3, RHD1, AT3G62350, AT5G11460, AT1G76600, AT5G25100, AT1G54440, AT3G49040, GDH1, AR401, AT1G65200, AT2G01818, TRXF1, AT5G47435, PERK8, AT5G54420, AT5G15570, AT1G49310, AT1G30795, SOS1, MIOX1,
AT4G16146, AT4G25070, AT1G07970, AT4G34630, EBF2, AT5G52840, ILR1, AT1G12100, At17.1, AT3G28790, RHM1, AT3G24506, SCRL27, AT5G15080, AT2G44020, RALFL21, LTA2, CYP77B1, NHD1, TRN2, AT2G34655, AT4G17610, AT3G01331, RAPTOR1, LBD29,
CYCD6;1, CNGC18, MIR417, MTM1, AT4G26180, AT3G18360, AT1G76460, VHA-A1, AT4G02120, MIR390a, AT3G48760, PROPEP6, APX5, MUB5, AT1G60130, GOS12, QWRF8, AT5G54350, EXO70D3, TIM23-3, AT3G01142, AT5G52650, AT5G50830, ICK3, AT5G42223,
AT4G09620, AT4G01780, AT4G10620, AT1G73470, AT4G20200, ADS1, AT5G58620, AT5G48970, BZS1, CYCA1;1, UMAMIT46, AT1G14190, AT3G21300, AT2G05294, AT3G06000, FTRA2, RKD2, AT2G05160, AT3G27350, AT1G68600, AT4G31420, AT5G40470, AT1G49700, AT1G54500, UMAMIT22,
BEE3, VAMP725, AT1G12310, AT5G59770, AGP16, AT5G53570, AT5G07225, AT5G05360, PLT1, AT4G15242, INT2, AT1G14930, VPS15, SSP4b, GUN5, AT2G18010, PRORP3, OCT6, AT3G45955, SLOMO, mMDH2, AT5G57610, AT1G60545, IAA31, AT5G11220,
AT5G28960, AT1G29790, LON4, AT1G51230, CESA9, AT2G21780, GK-1, AT5G44010, AT4G00610, AT1G62950, SPP1, AT5G61865, GYRB3, AT2G13363, AT3G46310, AT3G29760, AT1G34020, AT1G53282, AT5G36000, AT5G59360, AT5G49200, AT2G23672, DLAH, CSN6B, AT5G35570,
AT1G27260, LCR32, AGL86, AT4G19930, CKX7, LysoPL2, AT1G21925, AT1G52780, AT1G13670, AT5G25430, GLR2.6, AT5G39365, AT2G22160, AT5G39730, MEE27, AT1G24210, AT1G17665, ERF4, PLC9, AT1G57580, AT3G10780, AT3G24450, AT1G80440, AT2G25409, GPT2,
AT1G21080, AT3G05936, CNGC17, PGSIP5, AT5G65440, AT1G73740, AT3G23910, RAP2.4, RSH1, AT2G10260, RHA2B, CYP81F4, ARFB1A, AT3G47160, MPK3, AT5G06180, AT3G59070, AT5G06480, AT1G02550, AT2G31902, AT2G35155, AT1G73600, AT5G35300, AT1G80540, AT3G47000,
MIR829, AT3G12850, JAZ11, AT3G24690, AT5G42140, ENODL20, AT5G06270, TBL7, AT1G59835, DML3, CCB3, AT4G37520, AT2G04230, AT1G17780, RHC2A, AT1G26773, AT3G12775, AT3G61770, AT5G13350, PUM9, AT5G11470, AT2G34150, ORP1C, PTR3, AT5G61670,
AT5G44990, AT5G45310, AT5G60945, AT4G37220, AT1G51330, BAT5, VGDH1, AT1G47970, LAZ5, AT3G49550, AT1G16640, NdhS, AT1G66330, AT5G41870, YUC5, iqd21, MMZ1, CCP1, MAP70-1, LCR7, AT2G33390, LBD27, AT3G16895, QRT1, QWRF2,
DRP4C, AT1G74780, AHP4, AT1G24220, HHP4, AT4G21215, AT5G38100, PI, AT4G29103, CAM3, AT5G46090, AT2G27590, AT1G52200, AT5G20885, MYB6, AT2G01023, IPK2a, EMB1030, AT3G46390, AT2G03667, ATCTH, AT5G48060, LAS1, ML2, CLL1,
AT3G17950, DPMS2, AT5G21950, AT1G73560, CRK39, AT1G22980, AT5G42500, RABA5E, AT1G03260, SCO1, AT2G16190, AT2G14710, LP1, KNATM, AT5G35526, PUM6, PYL2, AT4G26120, SAP7, AT2G26730, AT4G14990, AT2G26030, FOLB2, TET13, AT4G24060,
AT3G15250, AT3G45920, AT4G32605, ACT9, IAMT1, AT5G08315, ABCC11, AT2G30766, AT1G62030, AT3G18350, EMB2744, SPP, AT2G47320, AT1G13830, DJ1F, AT3G02290, AT4G30680, AT4G37180, FUS6, AT1G70050, AT1G49490, AT5G37920, COPT6, CNGC15, GLX2-4,
ZF3, MLO7, AT5G63640, AT4G27280, AT2G22420, AT1G21730, LOG8, AT5G53410, TTL1, XSP1, PUP17, AT1G25300, AT3G10510, WES1, DREB2B, AT3G28990, AT4G18300, AT4G11870, AT3G43590, KEA2, GTR2, AT5G27710, GAUT11, HSD5, AT2G46535,
CBP60G, MYB9, DHNAT2, AT1G75717, AT2G25450, AT5G62460, RK3, AT2G07521, AT2G31490, GER1, AT5G28262, AT5G39520, AT4G17830, AT1G20920, AT1G51030, AT4G21250, LCR38, AT2G03640, ZFP6, AT2G15730, AT3G27100, LHT7, AT1G67530, AT5G08510, WAVH2,
AT3G11000, MTO3, EMB2745, AGP15, PGSIP7, Prx37, AT1G29100, BGLU35, ROT3, GSTU15, CLE3, PP2A-1, SCAMP3, AT5G23710, TBL37, AT5G55180, AT2G43870, AT5G35605, AR791, CYP82G1, SPL9, IMPA-5, WIT2, AT5G04830, AT1G30130,
STY1, PSI-P, AT1G35290, AT1G18871, AT2G04860, AT2G22340, AT3G14190, ZF2, AT4G29680, UPP, AT5G48980, AT1G08760, AT5G22050, AT2G39300, AT1G09245, AT5G62240, EXPB2, AT5G63350, AT3G04930, AT1G28135, AT3G25400, LBD14, AT5G59990, AT1G24310, AT1G48190,
RALFL24, E12A11, COPT3, HAT1, AT2G22960, AT1G05870, MIR845a, LOX2, IRT1, AT5G17180, AT3G27825, AT1G19200, RSH3, AT4G34780, AT3G32052, AT3G02740, AT5G28220, SWN, AT1G32730, TSC10B, AT5G25940, KRP2, AT5G65580, SCL30A, RAP2.10,
AT2G11910, ZCF37, AT3G06990, CRK42, YLMG1-1, PC1, AT3G17350, AT1G12500, AT1G51980, AT1G23030, AT2G32295, SK12, PP2C74, AT5G22700, AT1G63560, DUF6, AT4G12090, SIGF, AT1G30820, AT1G20940, AT4G23390, AT4G36590, CCR2, RAD23B, AT4G00872,
AT1G05790, SUN1, ATPC1, RS2Z32, ERF2, AT5G41770, AT1G72580, AT5G17470, AT2G04063, AT4G26060, AT3G23200, BBD1, SQP1, SLP2, WAVE5, AT1G49790, AT4G39900, AT1G55430, AT4G32330, AtLEA4-1, AT1G51130, EMB1135, AT3G13370, GUS3, AT3G10760,
AT3G46610, AT2G46930, SRO5, XTH1, AT5G07030, AT5G40300, scpl21, AT2G26120, DiT2.2, AT3G04840, AT4G17210, TT5, AT3G51400, CYP71A13, AT1G20310, AT2G40390, TAG1, TMK1, AT5G06685, AT1G50220, RPS5A, AT5G60760, AT4G10510, AT3G56590, SUVH7,
OTP51, XCP2, AT2G36410, AT5G66910, AT5G20260, AT1G16670, AT5G57815, AT4G27450, AT1G36990, AFO, AT1G67780, UPL5, MDP40, NF-YB4, AT5G48740, PSY, PNG1, AT3G46840, EMB3127, MC3, AT4G19450, AT5G53920, GBF1, AT3G43900, MAF1,
AT1G02952, AT5G40050, AT5G24490, AT1G22610, AT2G30150, AT1G30755, AT5G18260, AT5G43620, AT2G05970, AT1G69890, AT2G18220, TBL38, AT4G37235, AT1G10040, AT5G67220, AT1G19000, AT5G44830, AT5G26670, AT5G53010, AT1G53290, AT1G19086, AT5G14480, TBL9, ING1, AT1G21420,
AT2G34480, EIF2 BETA, SIS3, FAR1, GTE7, AtS40-3, ISU1, AT1G53560, AT5G40150, FUT9, THA2, BBX21, SWI1, MYB63, AT1G32930, AT2G42460, AT3G57220, IPT5, AT3G01130, AT1G33055, EXO70H1, AT5G35530, AT1G77280, AT2G02550, AT5G61190,
AT5G61835, ASHH3, PAP13, RABG1, AT5G51680, AT5G39220, AT3G53830, AHL19, AT5G45670, AT3G59730, AT1G72410, ABCC12, ATR2, AT1G61280, AT2G40995, IBR3, LPR1, AT5G25990, HCA2, PLL1, AT1G06760, AT3G02840, AT5G27606, AT3G60238, AT2G16230,
EC1.4, AT4G32390, UMAMIT43-psi, PIN6, AT5G53592, XIG, BUD2, TUA3, AT4G02830, AT4G36370, AT1G78720, AT3G58165, AT2G28730, AT3G23750, HLS1, AT3G59830, AT5G04170, AT5G42290, AT2G21120, AT4G22420, BSL3, GONST1, AT3G44370, CKI1, ECHIA,
AT1G09510, VHA-A3, AT2G04360, AT3G24530, AT1G76670, GALK, AT3G52700, AT1G70740, AT5G38810, PXN, AT5G26840, AT1G73200, XI-I, AZI1, EDA24, MYB122, YUC4, XID, PIP1B, HB22, AT1G55230, NAC064, TBL27, MRN1, ASF1B,
AT1G62863, AT5G47300, P5CS2, AT1G80470, ARV1, SDG21, GH3.3, RBP47C, AT4G10220, AT4G17690, AT5G12910, AT3G08030, AT4G00530, ATM2, AT2G31940, HIPP25, AT3G21940, AT4G32470, IDL5, VIIIA, NAF1, bZIP68, AT5G38200, AT5G61997, AT1G64020,
AT2G26620, AT3G22220, AT4G36640, ESR1, AT3G27510, AT3G01890, PFL, AT3G11960, AT1G77580, AT3G27290, AT4G29310, AT5G38378, PDH-E1 BETA, CLS, LCR29, ORC3, RAB8C, MIR414, AT1G54095, EMB140, AT1G78140, MAM1, AT5G16590, SGF29a, AT3G42725,
AT3G43670, AT3G60320, PHE1, SP1L5, AT3G63400, AT3G54410, AT4G29650, AT5G41170, AT1G52670, AT5G48510, AT4G16745, AT1G68920, FUT10, AT1G21560, AT2G14692, AT1G56050, CLE6, AT3G24610, XTH20, AT1G63295, CP1, AT4G28930, AT3G27640, THE1, AT1G53190,
AT1G64830, AT4G16230, DEG12, AT1G59880, AT1G56415, AT2G31040, AT4G14350, AT3G28958, AT5G59020, AT2G34730, CYP86A7, EFE, AT1G66460, AT2G13665, SOL1, MYB22, AT5G01300, AT1G03022, AT1G02710, AT3G59470, AT3G04525, AT3G49710, LAC2, IDL3, OTP82,
AT1G62225, AT5G26320, AT1G77750, GH9B5, AT5G37620, IAA33, AT1G63840, SRF3, AT4G26380, AT2G01667, AT1G70518, AT3G59020, AT3G60780, ABCG33, EIL3, AT1G08800, AT4G24290, TGA7, CRF1, AT1G08210, nMAT1, AT2G37520, AT5G62260, AT2G05320, SFH3,
AT1G21090, AT5G54630, LRL1, AT1G67148, PRA1.F4, MUR1, AT2G03230, AT4G32370, AT1G50730, AT1G28260, AT5G16920, NHX5, AT3G20450, AT1G20250, AT3G62940, PLDGAMMA1, AT1G53035, AT1G70150, HB52, DOF2, AT1G44130, AT1G79060, AT2G46050, AT4G16240, GBSS1,
KOB1, GH9B16, scpl28, AT1G12600, EXO70H3, AT4G10190, AT3G43930, AT3G50020, AT1G26798, AT1G76980, FT1, AT5G54150, PROPEP2, AT1G31660, AT2G03780, AT3G25210, AT3G09060, MIR849, AT1G01180, HDT4, AT5G06730, ENODL13, CYCB1;5, SUF4, AT1G66245,
AT2G04046, AT5G11420, DAW1, RBOH F, SGP2, RBOHB, NAI2, AT1G65907, AT4G31430, ABCG34, LGT8, AT5G53090, EPS1, NHX1, AT3G13228, AT5G35160, AT1G76954, AT2G30820, AT1G76010, AT4G19180, WIN1, AP19, AT5G45240, AT1G77992, AT1G69570,
AT5G14360, AT2G22070, SOG1, AT5G54400, PGSIP4, RLP42, AT1G76630, AT1G63850, AT1G07270, AT3G50030, AT1G64910, AT3G06660, AT2G30100, AT3G06105, AT3G46960, HSFA1D, UBC9, AT4G23432, HON5, AT2G46630, AT3G16280, MIR169l, GATA19, AT1G61180, AT1G32720,
AT5G50860, ASHH1, AT4G26020, AT4G35510, AT1G21060, OEP37, AT1G63105, AT1G78310, MAN7, AT1G64290, AT2G43800, AT3G13690, AT3G17150, AT2G05260, CYCD2;1, AT5G25170, AT5G53100, AT4G00005, AT1G24480, TRM19, TTL3, CUL2, AT1G10390, AT1G51645, AT1G62770,
TDT, AT5G09890, ROPGEF7, AtIPCS2, AT5G67455, GSH1, AT5G05050, AT2G25500, AT4G33170, AT5G07850, AT4G00940, AT1G52810, CPK21, SPL, LEC1, AT2G36090, MORF3, MYB21, AT2G43150, AT1G61930, AT5G63940, AT3G01513, AT5G55410, AT2G45460, AT1G20590,
AT4G12820, ARAB-1, AT3G45900, AT5G03050, AT1G11960, AT3G05905, SHA1, AT5G60380, GBF2, AT2G43850, AT1G45150, AT1G03730, UBC22, AT1G68390, CVP2, AT1G28600, AT5G44380, ATG8D, RIP3, EDA39, NOI, AT1G36380, PS2, PARP1, AT3G11860,
AT3G24420, SUR1, AT5G55040, AT3G46890, EDA16, LTP6, AT3G22350, AT4G21902, POR, IAA9, APK2B, AT3G21310, STOP1, AT5G09800, PP2-B5, AT5G06670, PCN, AT1G12590, GPX1, MYB56, AT3G18060, AT1G56680, RTFL12, AT5G42895, LNG1,
UEV1D-4, AT4G22440, BCA4, AT2G39870, AT5G27530, AT1G51900, AT1G48230, AT1G01500, GPAT7, AT2G12400, NRT2.2, UGD2, AT1G64385, SPO11-2, AT2G06420, ATSYP24, AT1G28400, LEA18, AT1G29310, AT5G38010, AT2G32550, SOT16, LCR69, PMEI1, AT4G14305,
AT2G21840, AT3G57470, AT1G32580, ATS1, UXS5, GBF6, AT3G53070, SPS2F, AT3G29180, AT1G19394, CRLK1, TBL10, AT1G48670, AT1G13195, AT5G25550, AT3G19900, AT1G21990, CLE18, AT3G57280, AT1G52350, AT3G18470, AT5G54790, SDH8, TRA2, AT3G44210,
AT4G00315, WRKY12, AT1G79100, AT5G49900, AT5G61290, AT5G29624, AT3G16840, AT3G61930, BPEp, AT1G15015, NAC042, AT1G75590, AT1G24420, AT1G28180, NACA2, LPP2, AT2G20280, AT1G53710, VIM4, AT1G02350, AT1G71680, DL1B, AT5G05113, AT3G10820, NUDX1,
AT5G05240, NANA, PAP19, AT3G48460, CPK6, EIN2, AT2G43445, SCL14, GH9C2, AT4G25320, DGL1, LBD38, AT5G39470, ALDH3H1, AT4G10970, MIR846, AT4G29750, AT1G56690, AT1G04570, AT2G04840, AT1G58225, AT1G21200, AT5G61660, AT2G28220, AT5G60260,
UGT84B1, AT3G60090, AT3G24216, CSLC04, NRP2, ATSIK, PCR11, ALDH2B7, CYP705A5, PP2-A7, AT5G37740, AT5G46840, AT3G44091, AT4G10895, AT3G01230, AT1G47389, UMAMIT34, RH8, CYP710A4, MYB112, AT1G79030, AT1G71110, LYK2, NF-YB2, AT4G19750,
SWEET1, AT3G22345, AT3G22160, AT1G31920, AT3G30840, HCF153, PLDGAMMA3, AT1G62790, AT1G75600, AT4G15056, RL5, SPA2, AT5G54410, AT3G24615, bZIP75, AT4G28840, AT1G02960, BEN1, AUG4, AT5G42050, HCC2, AT1G06050, PRR3, AT1G75166, AT5G55855,
AT4G16200, RHD6, AT1G43665, AT3G06130, AT3G57990, AT4G16220, AT2G04675, AT1G35610, AT4G35030, AT3G22410, AT2G16530, AT1G09195, TBL4, RWA4, AT4G36510, AT2G33006, AT4G10820, SHM1, AT3G58795, AT5G57670, AT1G19170, AT2G38710, EIN3, AT5G38380, AT4G27654,
AT3G26240, NPR3, AT4G33700, AT4G14000, AT5G55900, CYP71B8, AT3G05990, AT1G65720, AT4G29950, AT3G27770, AT1G22110, ORTHL, AT1G30860, AT5G37790, AT4G01703, YAB2, AT3G13140, MIR165b, AT5G39200, AT3G49270, AT1G52420

Family: ZFHD
Product: homeobox protein 23
GEO sample: GSM1925736
